positive regulation of protein folding
Canis lupus familiaris, Gene Ontology annotations

Any process that activates or increases the frequency, rate or extent of protein folding.

Identifier: GO:1903334
Synonyms: up regulation of protein folding; up-regulation of protein folding; upregulation of protein folding
Parent terms: is a positive regulation of cellular process; is a regulation of protein folding
Regulates: positively regulates protein folding
Aspect: biological process
Evidence codes: IEA electronic annotation

Genes annotated directly (2):
- DNAJB1 (DnaJ heat shock protein family (Hsp40) member B1): involved in, IEA
- POFUT2 (protein O-fucosyltransferase 2): involved in, IEA
